Organism: Homo sapiens
Source: miEAA, miRTarBase mature

microRNAs (29):
hsa-miR-6507-5p hsa-miR-4457 hsa-miR-761 hsa-miR-6124 hsa-miR-338-3p hsa-miR-3154 hsa-miR-4694-3p hsa-miR-3619-5p hsa-miR-4672 hsa-miR-3148 hsa-miR-4759 hsa-miR-4313 hsa-miR-513b-5p hsa-miR-5586-5p hsa-miR-4643 hsa-miR-1178-3p hsa-miR-214-3p hsa-miR-3688-3p hsa-miR-4789-3p hsa-miR-1296-5p hsa-miR-3941 hsa-miR-615-3p hsa-miR-6831-3p hsa-miR-4530 hsa-miR-466
hsa-miR-125b-2-3p hsa-miR-562 hsa-miR-373-3p hsa-miR-20a-5p

microRNA set: C9orf78
